GO term: translation initiation factor activity
Species: Pseudomonas aeruginosa PAO1
Database: Gene Ontology annotations
Description: Functions in the initiation of ribosome-mediated translation of mRNA into a polypeptide.
Identifier: GO:0003743
Parent terms: is a translation factor activity
Aspect: molecular function
Evidence codes: IBA biological aspect of ancestor; IEA electronic annotation

Genes annotated directly (4):
- infA (translation initiation factor IF-1): enables, IEA
- infB (translation initiation factor IF-2): enables, IEA; IBA
- infC (translation initiation factor IF-3): enables, IEA; IBA
- PA4840 (translation initiation factor Sui1): enables, IEA
